congenital stationary night blindness 1C
Caenorhabditis elegans, Alliance of Genome Resources disease annotations

A congenital stationary night blindness characterized by autosomal recessive that has material basis in homozygous or compound heterozygous mutation in the TRPM1 gene on chromosome 15q13-q14.

Identifier: DOID:0110867
Synonyms: congenital stationary night blindness 1C autosomal recessive; congenital stationary night blindness, type 1C; CSNB1C; CSNB, complete, autosomal recessive; TRPM1-related condition; TRPM1-RELATED DISORDERS
Parent terms: is a congenital stationary night blindness; is a autosomal recessive disease
Evidence codes: IEA electronic annotation

Associated genes (3):
- gtl-2 (LSDAT_euk domain-containing protein): implicated via orthology, IEA based on TRPM1 (Hsa), Trpm1 (Mmu)
- gon-2 (LSDAT_euk domain-containing protein;Transient receptor potential channel): implicated via orthology, IEA based on TRPM1 (Hsa), Trpm1 (Mmu)
- gtl-1 (TRPM SLOG domain-containing protein): implicated via orthology, IEA based on TRPM1 (Hsa), Trpm1 (Mmu)
